# Gamma-secretase complex (APH1B, PSEN2, PSENEN, NCSTN)

Organism: Homo sapiens
Source: Harmonizome dataset CORUM Protein Complexes
Set type: protein complex
Association: protein-protein complex associations from curated complexes
Measurement: association by literature curation

A protein complex that has aspartic-type endopeptidase activity, and contains a catalytic subunit, presenilin (PS), that is a prototypical member of the GxGD-type aspartyl peptidases. The complex also contains additional subunits, including nicastrin, APH-1, PEN-2, and a regulatory subunit, CD147. Gamma-secretase cleaves several transmembrane proteins including the cell surface receptor Notch and the beta-amyloid precursor protein. (Gene Ontology, GO_0070765)

Genes (4):
APH1B NCSTN PSEN2 PSENEN

Link: http://mips.helmholtz-muenchen.de/genre/proj/corum/complexdetails.html?id=467
